Organism: Homo sapiens
Source: CellMarker 2.0
Tissue: Olfactory neuroepithelium
Condition: normal

Marker genes (4):
- MUC5AC (mucin 5AC, oligomeric mucus/gel-forming): reported as MUC5; experiment (PMID 32066986)
- SOX10 (SRY-box transcription factor 10): experiment (PMID 32066986)
- GPX3 (glutathione peroxidase 3): experiment (PMID 32066986)
- SOX9 (SRY-box transcription factor 9): experiment (PMID 32066986)

Cell type: Bowman’s gland cell, Olfactory neuroepithelium
Papers: Single cell analysis of olfactory neurogenesis and differentiation in adult humans. Nature neuroscience 2020 (PMID 32066986)
